StemCell_Moreno05_44genes
Homo sapiens, GeneSigDB

Table 2. Expression changes of selected genes in nonfunctional adenomas

Tissue: Stem Cell
Study organism: Human
Platform: affy_HG-U95Av2
Source paper: PMID 16288009, Table21

Genes (42):
- ASCL1 (achaete-scute family bHLH transcription factor 1)
- BCL2 (BCL2 apoptosis regulator)
- BNIP3 (BCL2 interacting protein 3)
- CDH2 (cadherin 2)
- CDK18 (cyclin dependent kinase 18)
- CGA (glycoprotein hormones, alpha polypeptide)
- CLDN3 (claudin 3)
- CX3CL1 (C-X3-C motif chemokine ligand 1)
- CXCR4 (C-X-C motif chemokine receptor 4)
- DAP (death associated protein)
- DLK1 (delta like non-canonical Notch ligand 1)
- EFNB3 (ephrin B3)
- EPHB6 (EPH receptor B6)
- FGFR1 (fibroblast growth factor receptor 1)
- FOLR1 (folate receptor alpha)
- FOS (Fos proto-oncogene, AP-1 transcription factor subunit)
- FOXO1 (forkhead box O1)
- GADD45B (growth arrest and DNA damage inducible beta)
- GAS1 (growth arrest specific 1)
- GAS2L1 (growth arrest specific 2 like 1)
- GATA2 (GATA binding protein 2)
- GATA3 (GATA binding protein 3)
- GH1 (growth hormone 1)
- GH2 (growth hormone 2)
- HLF (HLF transcription factor, PAR bZIP family member)
- ID1 (inhibitor of DNA binding 1)
- ID2 (inhibitor of DNA binding 2)
- ID3 (inhibitor of DNA binding 3)
- ID4 (inhibitor of DNA binding 4)
- IDH1 (isocitrate dehydrogenase (NADP(+)) 1)
- IGFBP3 (insulin like growth factor binding protein 3)
- JUNB (JunB proto-oncogene, AP-1 transcription factor subunit)
- LHB (luteinizing hormone subunit beta)
- NBL1 (NBL1, DAN family BMP antagonist)
- NOTCH3 (notch receptor 3)
- PIK3C2B (phosphatidylinositol-4-phosphate 3-kinase catalytic subunit type 2 beta)
- PITX1 (paired like homeodomain 1)
- PITX2 (paired like homeodomain 2)
- PRL (prolactin)
- SMARCD3 (SWI/SNF related BAF chromatin remodeling complex subunit D3)
- SPOCK3 (SPARC (osteonectin), cwcv and kazal like domains proteoglycan 3)
- TLE2 (TLE family member 2, transcriptional corepressor)
